# UWB1_289

Organism: Homo sapiens
Source: Harmonizome dataset COSMIC Cell Line Gene Mutation Profiles
Set type: cell line
Association: gene-cell line associations by mutation of gene in cell line
Measurement: gene mutation by data aggregation

cell line derived from ovary (Catalogue of Somatic Mutations In Cancer)

Genes (282):
ABCA13, ABCD4, ABI3BP, ABRAXAS2, ABTB2, ACSM1, ACY1, ADAMTSL2, ADAMTSL4, ADGRF5, ADGRL3, ADHFE1, AHNAK, ALPK3, ANAPC1, ANKRD11, ANKRD36C, ANXA5, APOE, ARF5, ARFGEF1, ARHGAP29, ASAP3, ATAD2, ATXN7L2,
AVPR1B, BACH2, BAZ1B, BRCA1, CA13, CACHD1, CACNA1D, CAMTA1, CARMIL3, CASD1, CBLB, CCDC121, CCDC144A, CCDC148, CCDC80, CDC42BPB, CDK19, CEL, CEP192, CFAP44, CFH, CLASP2, CLCNKA, CLEC4A, CLXN,
CMKLR1, COL5A2, COL6A3, COMMD8, COQ4, CPLX3, CPXCR1, CREBBP, CSMD3, CSTF1, CUBN, CUEDC2, CUL9, CYB561D2, DDR2, DISP3, DLG1, DLG2, DLG4, DNM3, DOCK6, DOCK9, DPP6, DPY19L1, DRC4,
DST, DYRK1B, DYRK4, E2F7, EFEMP1, EME2, EML3, EPN1, ERI3, ERVFRD-1, FAM135A, FAM90A20, FBXO6, FGFR3, FKBP7, FMO6P, FOLR3, FOXN4, FOXO6, GAA, GAD2, GADL1, GATC, GDF9, GET3,
GHDC, GMIP, GOLGA4, GRIA4, GSR, H2AC7, H3C1, HCN3, HEATR5B, HEY2, HLA-A, HLA-C, HNRNPA1L2, HNRNPUL2, HSP90AA1, HSPA4, ICMT, IGDCC3, IL36A, INTS1, ISM2, ITGA2, KATNB1, KBTBD13, KCNA7,
KCNJ3, KIR2DL4, KLHL6, KRT10-AS1, KRTAP9-2, LAYN, LHB, LILRB5, LRP2, LRRC20, LYZL1, LZTR1, MAST3, MGAM, MLXIP, MRGPRX2, MTIF3, MTUS2, MUC16, MUC4, MXRA5, MYH14, MYH2, MYH4, MYH6,
MYO7A, NALCN, NAPRT, NCOA4, NDC1, NECTIN1, NF1, NINJ1, NKD1, NKX3-2, NLRP11, NLRP4, NR1I3, NRP1, NTRK3, NUMB, NUP214, OCA2, OLR1, OR10A6, OR52I1, OR52I2, OSGIN1, OXR1, PARG,
PCDH8, PCDHB13, PCDHB4, PCOLCE2, PDE4DIP, PGA4, PGA5, PHF1, PHF3, PKP1, PLEC, PLEKHG1, PLEKHM2, POGLUT3, PPP2R1A, PRDM1, PRPF4, PRRT1, PTGFRN, RAD51D, RAG1, RBM5, RBP3, RBPMS2, RCN3,
RGS4, RPL12, RPS6KA1, RPS6KA4, RPS6KA5, RPS9, RSPH9, RSRC2, RTN4IP1, RUSC2, RXFP2, RYR1, SCN1A, SCRIB, SENP5, SETD1A, SETD1B, SHH, SIDT2, SIX2, SKA3, SLC25A44, SLC35E2B, SLC45A4, SLC4A1,
SLITRK4, SMG5, SNTN, SP4, SPEF1, SPIN1, SPMIP8, SPTBN2, SSC5D, SSH1, ST18, STAB2, STK31, STRIP2, SUSD5, SYCP2, SYNJ2, SYT15, TAF4B, TBC1D26, TECTA, TLR10, TMEM217, TMPRSS11D, TNFSF8,
TP53, TP53AIP1, TP53I3, TRIM24, TRIM49B, TRIP6, TRMT2A, TSC22D4, TSPAN15, TTLL6, TTN, UNC45A, UNC5A, VARS1, VSIG10, VWCE, WDR11, WDR19, WWP1, ZBTB37, ZBTB48, ZFYVE1, ZIC5, ZNF100, ZNF14,
ZNF148, ZNF34, ZNF394, ZNF536, ZNF592, ZNF66, ZSWIM8
